Disease: sleep apnea
Species: Rattus norvegicus
Database: Rat Genome Database disease ontology annotations
Description: A sleep disorder characterized by repeated cessation and commencing of breathing that repeatedly disrupts sleep.
Identifier: DOID:0050847
Synonyms: hypersomnia with periodic respiration; sleep apneas; sleep apnea syndrome; sleep disordered breathing; sleep hypopnea
Parent terms: is a Intrinsic Sleep Disorders; is a Apnea
Child terms with annotated genes: obstructive sleep apnea (137); central sleep apnea (33)
Evidence codes: IEP expression pattern; IMP mutant phenotype; ISO sequence orthology

Genes annotated directly (38):
- Brsk2 (BR serine/threonine kinase 2): ISO from ClinVar PMID:25741868
- Gnptab (N-acetylglucosamine-1-phosphate transferase subunits alpha and beta): ISO from ClinVar PMID:25741868
- Il18 (interleukin 18): severity, ISO PMID:19187612
- Adipoq (adiponectin, C1Q and collagen domain containing): ISO PMID:19913847
- F11 (coagulation factor XI): ISO from ClinVar PMID:15026311
- Ids (iduronate 2-sulfatase): ISO from ClinVar PMID:10215411
- Cplane1 (ciliogenesis and planar polarity effector complex subunit 1): ISO from ClinVar PMID:24178751
- Slc9a3 (solute carrier family 9 member A3): treatment, IEP PMID:24384423
- Apoe (apolipoprotein E): ISO from GAD PMID:15118671
- Tsc2 (TSC complex subunit 2): ISO from ClinVar PMID:25741868
- Stx1b (syntaxin 1B): ISO from ClinVar PMID:25741868
- Ago2 (argonaute RISC catalytic component 2): ISO from ClinVar PMID:25741868
- Ehmt1 (euchromatic histone lysine methyltransferase 1): ISO from ClinVar PMID:19264732
- Armc9 (armadillo repeat containing 9): ISO from ClinVar PMID:25741868
- Arid1b (AT-rich interaction domain 1B): ISO from ClinVar PMID:17576681
- Bche (butyrylcholinesterase): ISO from CTD PMID:18555211
- Nav3 (neuron navigator 3): ISO from ClinVar PMID:25741868
- Chd8 (chromodomain helicase DNA binding protein 8): ISO from ClinVar PMID:25741868
- Ddx3x (DEAD-box helicase 3, X-linked): ISO from ClinVar PMID:25741868
- Col4a1 (collagen type IV alpha 1 chain): ISO from ClinVar PMID:25741868
- Rtn4ip1 (reticulon 4 interacting protein 1): ISO from ClinVar PMID:28492532
- Selenon (selenoprotein N): ISO from ClinVar PMID:16199547
- Tph2 (tryptophan hydroxylase 2): IMP PMID:28775068; IMP PMID:30763168
- Ins2 (insulin 2): susceptibility, ISO PMID:19574727
- Ypel3 (yippee-like 3): ISO from ClinVar PMID:25741868
- Wdr20 (WD repeat domain 20): ISO from ClinVar PMID:25741868
- Il6r (interleukin 6 receptor): ISO PMID:16983050
- Kcna1 (potassium voltage-gated channel subfamily A member 1): ISO from ClinVar PMID:28492532
- Lepr (leptin receptor): ISO PMID:11896492
- Wdr44 (WD repeat domain 44): ISO from ClinVar PMID:25741868
- Itpr1 (inositol 1,4,5-trisphosphate receptor, type 1): ISO from ClinVar PMID:10664581
- Slc2a10 (solute carrier family 2 member 10): ISO from ClinVar PMID:17935213
- Tbp (TATA box binding protein): ISO PMID:14693397
- S100b (S100 calcium binding protein B): IEP PMID:20002528
- Atn1 (atrophin 1): ISO from ClinVar PMID:30827498
- Wnk3 (WNK lysine deficient protein kinase 3): ISO from ClinVar PMID:25741868
- Ptch1 (patched 1): ISO from ClinVar PMID:25637381
- Serpine1 (serpin family E member 1): ISO PMID:20508215

Genes annotated directly: ISO from ClinVar (10):
Actb, Adar, Arid1a, Crebbp, Htr2c, Shank3, Slc30a9, Tbx1, Wdr26, Zbtb18

Further genes annotated to more specific terms (146):
Il6, Sdhd, Gata4, Slc6a4, Phip, Mtor, Nsd1, Phox2b, Ank3, Tlx3, Spop, Pla2g7, Lins1, Tacr1, Ret, Tardbp, Notch2, Ankrd11, Ptx3, Rela, Ghsr, Poc1a, Gdnf, Nr3c1, Myo1h,
Ace, Bicd2, Gnas, Chd2, Eif5a, Bmp7, Npc1, Dennd5b, Il1rl1, Tubb2a, Lep, Kdm5b, Eln, Ltc4s, Crp, Ednra, Afg2b, Scn2a, Tnf, Ccl2, Ugp2, Nrg1, Tubb4a, Stat1, Cysltr2,
Cysltr1, Flvcr1, Ddc, Hcrt, Asxl2, Il1b, Vars2, Unc80, Prr12, Tnfrsf1a, Arv1, Alms1, Slc12a2, Col2a1, Icam1, Nalcn, Tbcd, Gch1, Surf1, Abcb1b, Ccl5, Edn1, Hp, Aff3, Ntrk1,
Edn3, mt-Nd5, Ino80, Mettl23, Muc1, Ctsk, Cyba, Adrb1, Fgfr3, Ctss, Baz2b, Ptgs2, Hbb-b1, Chd4, Ttn, Lbx1, Mapt, Mecp2, Cxcl6, Satb2, Hgsnat, Gli2, Arhgef9, Puf60, Ngf,
Ghrh, Col6a1, Gc, Hmox1, Bdnf, Ctcf, Megf10, Eif2s3, Zfx, Tac1, Vdr, Kif7, Il33, Alx4, Kmt2c, Nexmif, Agtpbp1, Magel2, Il10, Cacna1a, Adora1, Chd7, App, Camk2b, Ghrl,
Nrp2, Csnk2a1, Nos3, Kif5b, Nos2, Slc35a2, Scn5a, Pura, Slc17a5, Qrich1, Hecw2, Kmt2a, Mmp9, Trappc4, Camk2d, Pik3ca, Abcb1a, Cox20, Tmem208, Las1l, Sftpb
